Transcription factor: ETV1 (ETS variant transcription factor 1)
Species: Homo sapiens
Database: ChEA3 tissue library, lung
Content: genes co-expressed with the factor in samples of this tissue

Co-expressed genes (300):
SELENOP, ADH1B, CYBRD1, SLC39A8, ABCA8, CGNL1, NPNT, LAMP3, ADGRF5, SFTPA1, SLC34A2, AQP4, BMP5, HLF, CTSO, CD302, TSPAN12, FMO2, NDNF, SFTA3, CYYR1, EDNRB, SPARCL1, SH3D19, TNS1,
CLIC5, ABI3BP, ECM2, A2M, LIMCH1, VEGFD, TBX4, SFTPA2, TIMP3, MAMDC2, ERG, FHL5, SCN7A, EDNRA, ELAPOR2, C1QTNF7, LMO7, CACNA2D2, AQP1, NHSL1, PRKAR1A, DLC1, KIAA0408, KCTD12, COL6A6,
ADGRD1, MTARC2, EPAS1, LUM, SNX1, WSB1, APLP2, GPC3, FAM13C, PDZD2, RASGRF1, GPD1L, PTPN21, ARHGAP31, SPRED1, CD93, CLDN18, QKI, EMP2, WIF1, HHIP, WWC2, PTPRB, PID1, NEBL,
ABCA3, ACADL, SLIT2, NEK7, PJA2, SCARB2, MGP, DRAM1, HSD17B4, SCN4B, LDB2, RTKN2, PRELP, MEF2A, TACC1, UBL3, AHCYL2, RP5-1052I5.2, SFTPC, ADARB1, AXIN2, CD34, SHROOM4, SELENBP1, DKK2,
SNX30, KDR, IGIP, PAPSS2, KANK2, GRIA1, EFCC1, TEK, DPYSL2, ITGA8, EPB41L5, GJA5, ARGLU1, SEPTIN10, ANOS1, SFTPD, PLA2G4F, CALCRL, DAAM2, SECISBP2L, DDX17, COL6A5, BMPR2, MAOA, LIFR,
NPR1, RGL1, TNS2, TGFBR2, CDH5, TSPAN13, ZRANB2, DOCK4, IGSF10, AOC3, CNTN6, GIMAP8, GAB1, RASL12, ZMYND11, IL1R1, DISP1, CHRDL1, ANKRD29, FHL1, IL33, RXFP1, LAPTM4A, GDF10, FCHO2,
KCNJ8, TMT1A, CLEC14A, SPON1, FHDC1, RNF145, NAPSA, CTDSP2, CTSH, RAB11FIP1, RBMS2, RAPGEF5, C7, CD55, DHCR24, CALCOCO1, VPS36, LRRK2, CDO1, SNX25, ACSS3, SFTPB, RNF146, SLC15A2, LGI3,
SYNPO, ENPEP, DPT, LTBP4, PCDH12, ACE, FRY, RAI2, RGS5, KITLG, CIRBP, HEG1, FLRT3, PARM1, CAT, TMPRSS2, ROBO4, SGCG, CCDC85A, TAPT1, FZD1, MYH10, NR3C2, BCL6B, GNAQ,
RPS6KA2, HSPA12B, ADGRL2, LHFPL6, DCN, ENPP2, FAM162B, UNC13B, ZBTB4, FIBIN, RBM6, CRTAC1, PREX2, DYNC1LI2, ACVRL1, ALAD, ZNF385B, MGAT3, STEAP4, TMEM100, ADD1, C1orf116, SYT15, HEYL, ITM2B,
RHOJ, YAP1, ARHGEF26, TCIM, ARHGEF2, SCEL, CFI, SLC1A1, MAOB, SEC62, EGFL6, TYRP1, MARF1, SUSD2, CAB39L, SLC46A2, NKD1, VSTM4, SASH1, NOTCH4, TRPC6, PCDH17, TMEM87A, ECHDC1, RAP1A,
ZMAT1, C5orf24, CDH11, C4BPA, CLIC2, SLIT3, C1orf198, TMTC2, RERG, ATF7, SLC40A1, LMCD1, SPRY4, HSD17B6, ATP11A, CABLES1, PMP22, MMRN2, CBX7, C3, LEPR, HYAL1, ANGPTL1, SHANK3, LYVE1,
SLCO4C1, DOCK9, CCDC68, PALM2AKAP2, RP11-388K12.3, PLXNA2, RNF180, ARHGEF15, STX12, PTPN13, PLXND1, HNMT, HIGD1B, CMKLR1, TMEM125, EOGT, FBLN5, C1orf21, SORBS1, SEMA6A, SORT1, ASAH1, KCNK3, P2RY14, MAGI3
